# quinone binding (GO:0048038)

Organism: Mus musculus
Source: miEAA, GO Annotations indirect mature

microRNAs (6):
mmu-miR-135a-5p, mmu-miR-135b-5p, mmu-miR-3087-3p, mmu-miR-3470b, mmu-miR-3473b, mmu-miR-378a-3p
